PIK3C2A (Homo sapiens): relations recorded in MSigDB transcription factor motif sets

PIK3C2A has its expression controlled by CEBPA; FOXA1; FOXA2; FOXD3; FOXF2; FOXI1; FOXJ1; FOXJ2; FOXL1; FOXO1; FOXO4; FOXQ1; PAX4; POU3F2; SRY.